Gene set: situs inversus
Species: Homo sapiens
Database: Harmonizome dataset DISEASES Text-mining Gene-Disease Association Evidence Scores
Description: OMIM mapping confirmed by DO. [LS]. (Human Disease Ontology, DOID_758)
Set type: disease
Association: gene-disease associations from automated text-mining of biomedical literature
Measurement: association by text-mining

Genes (165):
INVS, DNAH5, DNAI1, NPHP3, DNAH11, DNAH9, GDF1, ZIC3, DNAI2, CFAP53, MYO1D, SEPTIN7P2, DYNC2LI1, DNAL4, SETMAR, DNAAF1, MNS1, CCDC39, CEP70, NPHP1, LEFTY2, DYNLT2, FOXJ1, MEGF8, PKD2,
DPCD, LZTFL1, ODAD2, SPATA4, IQCB1, RSPH9, PLXNB2, DNAH1, ANKS6, SPAG17, RFX3, PKD1L1, PITX2, MGRN1, RFX4, CCDC40, DNAAF11, GLOD4, ADRA1B, KIF3A, RSPH4A, NME7, SEC24B, MED13L, SERPINE2,
SPAG16, ANKRD6, ADRA1A, NME8, NPHP4, ARL2BP, MYL1, BANP, HES7, NEK9, TMEM216, ARL2, SPAG6, CFC1, RPGR, TNPO1, HYDIN, DVL1, SCRIB, GDF3, PROP1, ARL3, DNAH14, DNAH12, HIF1AN,
CEP290, NODAL, SHH, PKD1, UVRAG, SEC63, PTPRB, ACVR2B, TTC8, MKS1, CDON, RAB23, ANK1, TMEM67, MIRLET7E, CHRD, RFX5, VANGL2, GDF6, ACVR1B, NXN, CALM3, DNAAF4, CALM2, COA8,
IFT88, HAVCR1, CALM1, TEF, POLB, POU1F1, MIR25, THEM5, DYNC1H1, ZMYND10, POLL, PCSK6, PRKCSH, GLIS2, KLF10, SMO, YIPF1, RORA, FRY, SEPTIN2, FOXD3, NEK8, RFX1, MIR93, MECOM,
PTCH1, NPTXR, RPGRIP1, MKKS, SLC25A20, NKX2-5, TGFB1, SEPTIN5, CHD7, FGF10, MYO1C, CRIP1, CDH2, CSK, TBX1, FGF8, RFXANK, EFS, SLC35B2, LIG4, CFTR, HAND2, ADRA1D, WNT1, NTN1,
H3-7, EDNRA, H3-3A, H3-3B, FTO, GLI2, SUMF2, WNT3A, FST, MYO1E, UMOD, EPHA2, HEXB, DNAH8, CRHR1
